MZ in dorsomedial extrastriate cortex (V2)
Homo sapiens, Harmonizome dataset Allen Brain Atlas Prenatal Human Brain Tissue Gene Expression Profiles

Set type: tissue
Association: gene-tissue associations by differential expression of gene across tissues
Measurement: gene expression by microarray

High expression (1626):
NBPF11, GIGYF1, CROCC, SKI, NBPF10, LOC643441, NBPF15, GDF2, NBPF3, MYOZ3, EIF4BP3, MAPT-AS1, NBPF1, PEDS1-UBE2V1, TAF3, LOC100132658, HDGF, TLR10, CCDC144NL, NSA2, LAMB2P1, NOPCHAP1, MUC16, IRAK2, PRDM2,
ACACA, HCG18, CELA1, LOC100131479, PABPC3, CROCCP3, RPS28, C9orf85, LARS1, ZNF208, ZNF736, ALOXE3, NBPF8, KIF26A, KCNAB3, SET, ALX1, C5AR1, VPS37A, ADRB1, ZNF880, CTRL, NPIPB15, DGAT1, CHMP3,
SYCN, NUCLEOLIN, GATAD2A, WFDC8, ZNF826P, C8orf74, WASH7P, KLHL28, PRR13P3, ZNF429, EQTN, FBXL8, NAA35, ZNF141, ADGRF2P, ZEB1, FTSJ3, SEPTIN7P2, SEC14L3, ZNF444, FBRSL1, GAB2, NPIPB4, ZNF728, AQP4-AS1,
LTB4R, GAFA1, ZNF813, BOD1L1, LOC441728, PABPC1P2, GOLGA6L9, GOLGA8J, IL37, BCAR4, STRBP, LINC00174, KREMEN1, MYBPH, TP53INP2, ANKRD24, MTR, GPR35, CLEC12A, ZNF66, BROX, TRAF3IP3, PRR21, CTAG2, CDV3,
MAS1, VASH1, PPP1R3F, AGRP, ADAMTS13, TLNRD1, RHPN2P1, NPHS2, SH2D7, OTUD6B, SMC1A, CDK11A, C1QTNF4, NLRP1, CD300E, PHACTR1, SETD2, SYNJ2BP, EIF5B, PXN, TMEM120B, GPATCH4, ZNF467, GIPC3, ZNF843,
GOLGA6L5P, ETV3, MRGPRX4, PCDHAC1, ZNF496, EIF4B, LOC285074, ZNF56P, FLJ33534, ZNF595, TMEM198B, MARF1, MYO7B, MTSS2, OR8U1, CARMN, TTC3, OR2T6, ADGRD2, TGIF2LY, DOT1L, TTTY15, ACSBG2, SH3PXD2A, ZNF705D,
SAMD1, CD300LD-AS1, RUFY4, BAHD1, CFHR1, HGC6.3, TLX1NB, EIF5AL1, OR5K3, SLC35E2B, LOC100129455, RNF20, LMOD1, FOXI2, CD3G, SORBS3, GBP7, CHAF1A, PRR23B, NPAS1, CCDC163, CASC3, C10orf62, POLRMT, ZNF479,
DCAF12L2, ZC3H7B, LOC284009, NFAM1, ZNF737, RASD2, GZMM, PAQR6, GNG13, TGIF2LX, DLX3, AADACL3, SLC35G5, OR5A2, CDC42BPB, LOC344593, TBC1D16, POLR2A, RGS1, ZNF43, AKT3, PALM, JMJD1C, PNN, AGAP1,
RPL24, RAB41, NOA1, RPL27A, SMAD7, RABL6, SYN1, UGT2A1, TDRD3, MSRA, TPP2, NFAT5, SP9, SIGLEC14, POF1B, UPK2, RAC3, LINC00205, MAFF, ZNF761, KCNV2, DYNC1LI2, IL32, CYB5D1, SYT2,
KRTAP21-2, NPDC1, RTP5, H1-7, GOLGA4, MEFV, MAP3K10, CABP2, REXO1, ZNF962P, SLC24A1, KATNAL1, TMEM86B, ANP32BP1, FBXW4, OR10A4, NOL6, ZNF800, ZNF99, FAM53A, LOC100288908, PRB4, OR6Q1, P2RY13, SGCA,
RPL23AP32, TMEM119, RFPL3S, ADAMTSL4-AS1, MPRIP, LINC00668, LINC02693, ANKRD33B, GOLGA2P3Y, SNAI3-AS1, DNM1P35, EPB41L5, NOS3, AFP, CIC, ZNF733P, SLC16A11, PADI4, KIF1C, CCR9, GHRLOS, LOC729173, PABPC1, P2RX1, ADRA2C,
WNT9A, KCNG3, NFKBIB, LOC388248, WFIKKN1, ANP32B, INPP5D, ENAH, ZNF726, JUP, PBOV1, RUNX3, C20orf141, ZNF117, ANP32AP1, OR5AP2, OBSCN, DENR, EIF3LP3, CIDEB, CT62, LNPEP, LINC00294, SEMA3B, HDAC5,
ITGA5, ARHGEF15, MINK1, SLC9A3, TRABD, ALOX15, CAPN15, WAS, MCF2L, SPANXN3, PRB1, NACA4P, LOC283701, ZFTA, TRIM15, LOC442113, CEP164, ZBTB47, PADI6, CHMP4C, ZMIZ2, ABCC13, CIROZ, FOXS1, LINC02897,
CD93, SSX3, PNPLA2, COLEC10, CEACAM7, GOLGA2, SLC6A6, KLF13, DPPA2, JPH4, AGO2, OR8U3, AIM2, ERC2-IT1, THSD7B, SHANK3, GALNT6, ADGB, DCAKD, KRTAP10-10, TRIM63, LOC728637, CILP, BCORP1, HAMP,
HOXD11, NOTCH2NLA, ANKRD34B, ADA2, HHIPL2, DUX4L15, FLT1, TCF23, TANC2, DUSP8P1, WHRN, FAM228A, LOC440461, CFAP141, BRF1, RNPC3, GJA9, DUOX1, KCNJ14, KRABD2, NYX, CCL16, TBX1, SECISBP2, ZNF812P,
ADAM33, LOC392264, TRAK2, FCER1A, LTB4R2, GLB1L3, OR52B4, DUSP21, TFF1, LINC01587, AMOTL1, CELA2B, PTH, PEAK1, NACA, SEPTIN6, RRN3P1, ARHGAP11A, NUMBL, TINAG, R3HDM2, CYTH3, MCTP2, RGSL1, ZSCAN21,
LILRA6, OR10P1, ZBP1, MIR600HG, OR2T12, TNXB, LOC113230, BPIFA3, RHPN1, FYCO1, MRPL42P5, ALPK3, SMG1P1, TNF, MAP4, NPIPB5, RTN4RL2, MAX, LZIC, ZNF705A, HNRNPA1P60, RPL13P5, HPSE2, PROP1, OR4A15,
DOK2, TGM6, PRSS54, UBE2G2, ZNF398, WHAMM, OR8K1, YTHDC1, SIGMAR1, ZBTB7A, SLC52A1, LOC643438, LOC401357, DLX4, KMT2A, MYH7B, NPIPA3, STAG3L1, TBXA2R, BICDL1, GRIP2, BPIFA1, SPATA32, PIDD1, FOXD3,
TAF1D, LRRC24, CEP57, AOC1, SPATA31H1, SP2, AVP, FOXK1, LINC00543, MIR4435-2HG, SCGB3A2, NES, ICOS, CAPN8, FRG2, NCOR2, UACA, OR4X2, LZTS1, PANX2, SHANK2, OR52K2, KCNQ1, CSN1S2AP, SFN,
C6orf15, RBM15B, PCNT, TAF4, C5orf46, OTOF, GJA8, MAP4K4, TAS2R60, NPIPB8, ZNF730, DUS1L, OR11H12, RBM33, CD7, OR6W1P, GAFA3, OR10G2, ZNF425, HSDL2-AS1, FOXI1, TXK, BEND3P3, DEFB114, RPL34-DT,
PDX1, SPATA31D3, BDP1, GCM1, STX6, LOC100131294, C20orf181, R3HDM4, CIITA, RAB43, GPX5, KIAA1143, DENND3, CACNG4, DDX6, COL10A1, RELN, GOLGA6L1, YDJC, SRRM5, LINC02912, MS4A12, MYH9, ANP32CP, RAB13,
LTBR, TMEM174, NFKBID, SF1, NFIX, TRIM44, SVEP1, HES2, FAM167B, ARHGAP39, CXCL2, ACOT6, MYO5BP2, MOGAT2, TP53TG5, PLGLB1, VSIR, VCX3A, GGA2, TIPRL, RHCE, KRTAP19-8, LOC400553, SSBP4, DRD4,
VSIG1, NDOR1, MACF1, ZNF362, OR5L2, CD79A, CYP3A43, CH25H, ATXN7, ADAM30, XAF1, GALR2, RPS26P11, MIB2, PRG2, LINC00619, NOP14-AS1, NSRP1, ZNF205, LEF1-AS1, XYLB, TMPRSS11E, ASPNAT, GOLGA8IP, TCAM1P,
TMEM40, ZRSR2, ZNF714, FLJ38576, GSE1, DLGAP3, FITM1, CEACAM19, SACK1A, IFNL1, ACSM2A, EOGT, LYRM4, IL23A, XRCC1, LCE5A, SRRM4, UPF2, LUZP4, MAGEA2, MTHFR, LEMD2, ZBTB26, REDIC1, TSPAN32,
EMP1, GPAT2, RB1, STRA6, NHSL3, C11orf86, LOC100133150, MUC3A, CD209, RPL22, CLEC2D, NUDT16, GOSR1, DUSP8, TRIM38, CEACAM6, UGT2B10, TSR2, ALPP, SNHG12, MAB21L2, MICAL1, DCLK2, FAM215A, HSF1,
TMED6, OR5C1, OMP, GBP4, TBX15, TNNI1, FYB1, STAB1, GAB4, MGAT5, BLMH, RGPD4, LINC00304, INTS6, LOC284926, CDK11B, HFE, LINC00917, A2ML1, CWC15, CYP2B7P, SOX7, LTB, STK10, LOC100287869,
LOC646870, MLLT6, ANKRD22, ESRRA, ATXN3L, NUMB, SMG1, ZNF841, ZNF598, DNAJC30, SCGB1A1, DAPP1, PGPEP1, FLJ38379, DOCK8, GNRHR, LINC01000, TAF15, SPPL2C, DNAJC18, SPINK5, MAN1A2, SH2B2, LINC00670, NOS2,
LOC339803, FLRT1, TASL, PLA2G4E, TRIM4, BCR, CD28, LCN9, GPR3, TBX5, HCAR1, CWC27, ART4, BCL2L2, GP1BB, EGR1, PRDM1, HMGCS2, LHFPL7, HAO1, TLR9, EVL, DENND4B, MRPL30, DBF4B,
CHPF, LINC02914, POMZP3, NPIPA5, PDCL2, KRTAP12-3, SAMD14, PTPN11, PITX2, INSYN2B, LOC441601, COBL, SFMBT2, SNHG8, PKN1, ZNF493, TRIM56, SLC25A42, THBD, KIAA0513, NCOA3, TRIM42, LTBP4, ZNF626, PRKG2,
TSSK2, FBLN2, KRTAP4-1, RBM25, CD151, BAGE3, MTA1, HIC2, NBPF22P, ANKRD13B, ADAD1, FAM186B, MYMK, TAS2R9, HNRNPA3P1, HNRNPA1L2, GOLGA2P5, C22orf46P, SLC1A7, SHISA7, ZNF236, LCE1A, GATA6, DEFB128, BRS3,
LAX1, SDR16C6P, VESTAR, NUTM1, SP100, TP53TG3, ROR1, GARIN1A, TSACC, PACS2, DNAI2, SOX17, PTEN, TMIGD1, NALCN, ASZ1, MRGPRE, ZNF223, RNF126, CCDC57, ITIH2, HSPA6, RIOK1, ABCB7, SPN,
TBX3, USF2, ZNF138, SBNO1, TNFSF13B, ZNF91, FIMP1, HAUS6, FKTN, TMEM72, FBF1, ZNF85, ENTPD5, ZNF641, C1orf162, SPATA31J1, AARS2, EVI2B, TDRG1, SPACA3, OTUD6A, LCN8, ZXDC, SFSWAP, ALMS1,
BRD10, TRAF7, NEAT1, LILRB5, BRSK1, KRTAP9-8, HTR6, OR4C16, MYH11, KRTAP17-1, ERVW-1, RNF31, SCGB2A2, RBP2, LCN6, SMARCC1, LBP, UPB1, DCHS2, IZUMO1R, CACNA1I, FAM107B, ASB11, LINC00942, KRT39,
MIR646HG, OTUD3, PRTN3, TRPV6, TTTY13, PML, BAHCC1, GOLGA3, TAPT1-AS1, JAK3, CTRB2, KRTAP4-8, OR1E1, PGAP2, LOC645937, ARID3B, ZC3H13, SLTM, MDM2, KRTAP19-2, TAS2R31, CACNB4, LY6D, STYXL2, FBXW4P1,
LOC171391, RNF216, DDR2, ZNF157, TRPC6, INTS4P2, DYTN, FBRS, KLK9, CPS1, RHBDL1, OR2G6, CLDN19, SLC5A3, ANP32D, UBE2DNL, PRSS48, N4BP2, POM121L12, CDC42EP1, C3P1, OPTC, PPP1R16A, SLC36A3, PRRC2C,
OR2W5, CLPSL1, PPBPP1, FGF22, LOC389607, PMPCB, GPHA2, LLPH, CD244, ARHGEF35, CA1, ZNF862, LPAR5, GABPB2, KCNH3, ZNF663P, OTOA, ITGA11, RPF2, GPIHBP1, FBXO25, ADAM6, PLEKHG7, KLF1, TMEM213,
SHANK1, FFAR2, TMEM214, TBATA, ITPK1, KRTAP5-1, BCAM, HOXD12, NNT, CTNND1, ABCA8, MUC17, CCDC9B, CD200R1, CENPBD2P, HTR3C, KLHDC7A, FLJ45513, IGSF9B, ANKRD11, CHAD, SLC25A6, BAG6, HPX, LOC100130856,
COX6A1, SEPTIN14, MYO15B, ICOSLG, ALMS1P1, ZNF708, ARHGAP11B, CLUHP3, NXPE1, LGALS9B, HMGN5, EMCN, KAT6B, ITGB2, CD4, SLC67A1-AS, TMCC2, FAM193B, EVI5L, CYP3A5, COX4I2, PAX4, FGD4, ESD, FOXL1,
GPSM3, ASAP1-IT1, GRXCR2, POLR1HASP, PRSS57, TRIM35, GXYLT1, EPHX3, RAC2, GALR3, KRTAP12-4, SHANK2-AS3, POU2F2, C20orf144, HCN2, PRX, GPR82, CYP11B1, IGF2, ST13P4, PPY, LILRA1, QRFP, ODAM, SPATA3,
INSM2, TNFSF8, LOC727983, HOXA7, STATH, FBXO47, ACACB, KCNK12, SIPA1L3, LRRC37A6P, LOC643630, ZC3H12D, GGT3P, OTUD7A, SAMD4A, URAD, XRCC3, CMTM7, OSTN, FAU, GH1, SKIC3, ZNF804B, LOC730110, ATP6AP1L,
ZNF750, TTC16, PCDHGA9, TSPAN18, ZNF676, P2RY6, SAA4, RWDD1, LOC157562, DIO2, ZBTB7C-AS2, CCL24, ACTRT2, IKZF1, MAP3K11, CASKIN2, ERCC6L2, DOK7, TEAD3, MBD3L3, SVBP, APOL5, RPL36A, OR14A16, ATP8B1,
JOSD2, OR10G8, UBXN1, LOC441124, CCDC150, UBN2, OR2T34, DAB1, GXYLT2, DDT, C3orf36, ACP4, LINC00261, CORO7, POTEA, SLA2, LINC00896, SYCP2L, ZNF707, B4GALNT4, BEST3, RPL23AP82, GNRH2, CSNK2A3, TTLL10,
XAGE3, COL18A1, ZNF100, PRAME, GLIS2, CD248, ZC3H11A, HOXC6, ZNF35, LINC01556, RPL23A, MYH6, KIR2DL4, SRP14P1, GPR31, TRIM10, HJV, ZNF652, DAB2IP, MCUR1, GDNF, GPHB5, PCK1, CPB1, KRT13,
ZAN, LINC00687, FOXC1, FAT2, RPL36, MRPS5, WDR44, NPW, LCE4A, AGPAT4-IT1, LOC100132644, ZNF680, MSL1, LRRC25, LOC646938, MYH8, FMOD, LRP3, GATA2, ZNF674, TBX2, LOC100132977, C3, TRPV3, LUC7L3,
NOP53, LIF, FAM90A27P, CDX4, UBL4B, KCTD19, SLFN13, ELFN2, TAS2R20, MAVS, PPP2R5E, ZNF107, SLAMF9, OR5P2, MADCAM1, MTF2, SULT1C2, LOC642852, CACNA1H, ZBTB48, SPATA46, CABP4, RALGAPB, HNRNPA1P35, WNT1,
USP34, ITCH, RFX1, CEP295, GPR132, SRY, UNC5B, SREK1, RSF1, USP29, KBTBD8, SERPINA3, PURA, BAZ2A, RPL30, RAPSN, DCST1, ADGRF3, GAS2L1P2, VASH2, VAMP2, HCP5B, HTATSF1, SERINC5, CNNM1,
SERPINB7, CFAP46, GCSAM, FAM138F, WWP1, MYO5B, POGLUT3, USP54, CYP4F12, MYOG, COL8A1, LPGAT1, CYB5R3, FAM201A, GAPDHS, HELB, KRT76, MSANTD4, ARL14EP, BTBD18, EEF1A1P32, SYT8, POU5F2, YY1, SPOCD1,
PTPRCAP, TNFSF12, IL25, LINC00315, SERPINE3, IL12B, WFDC13, EPSTI1, ZNF777, ZNF124, DDX10P2, IGHG2, COL3A1, REP15, LCK, KLF8, MLXIP, DEFB132, CCDC120, GJA4, APPL1, PLEKHG4B, PLD4, INF2, TTL,
OR2B11, BSPRY, COX6A2, LGALS13, DEFA3, RCSD1, MYH14, IQCN, CNGB1, XDH, MLKL, SWSAP1, POLR3G, EVX2, CSPG4, SPNS3, LILRB1, HPD, OR11A1, LOC100131360, MYL10, RPL23AP53, ST13P1, GAS5, IGLON5,
HIPK1, CCR7, CLLU1, TBX6, RUNX1T1, KRTAP20-3, LOC730234, TAL1, KLK3, RAI14, GUCA2B, MKNK2, NACA2, NYAP1, ZNF611, OR4K2, GPR183, PPARD, LPAR1, ADGRA2, KRTAP5-10, LBX2-AS1, KRTAP9-2, ZNF512B, LINC01002,
CLCF1, C9orf163, DVL1, BPTF, PYGO2, IL19, IDO1, CEP85L, F13A1, PTGS1, XIST, NLRP4, ARHGAP42, TTTY14, GOLGA2P11, DEFB126, MN1, AFAP1L1, CPED1, LOC389765, IL16, TAPBPL, FILIP1L, MTND4P12, AKR1D1,
ALDH18A1, STGC3, KRTAP5-AS1, KRTAP2-3, TGS1, RRN3P3, ACVRL1, BEST4, EIF3A, SERPINA6, CICP26, LY6K, LINC00342, OR1A2, POLE3, DCDC2B, AKAP12, RNF216P1, CLEC14A, CBARP, SLC37A3, GDF7, MEX3D, ZNF718, GGT1,
SYDE1, PCDHB1, PRSS8, ASB4, ZFYVE26, KHDC1L, GP5, ATP5PDP3, TP73, FLJ36848, USF3, TENT4A, FBL, KRT27, SPRED3, PDCL3P4, OR10J5, AMIGO2, LSMEM1, WDR87, RPL28, C20orf96, OLFML2A, PHF2, MAPKAPK2,
MIR205HG, LOC440173, CCDC154, ZNF580, LENG8, ZSCAN2, RBMY1A3P, CD226, ARL14, PRINS, STRC, CYP1A2, MEAF6, LOC645752, ABI3, HMX2, WFIKKN2, LOC100287825, CDK19, ADARB2, LAD1, TMEM179, ADGRE3, BMP3, DEFB1,
KIR3DL1, TMEM88, UNCX, S1PR4, ZNF682, ZNF492, ERVV-1, SPEN, KCNMB3, MICALL1, TNPO2, KIF27, BTBD19, HOXA9, SCP2D1, B3GAT1-DT, MUC2, OR10K1, PGK2, FBXW10, C1orf185, GNB3, ITGAM, CPA5, LOC100130938,
EIF3M, MAP2K2, CYP3A7, OR9G4, CDKN2A, CHRNA4, C2CD3, SLC7A5, FGD5, NCF1C, LOC730268, LOC442572, ALDH1A3, CXCL12, VWA2, GPR15LG, NCKAP5, IL27, TSSK3, SPTA1, SLC14A1, CCDC146, MYO9B, STH, CBX7,
LOC439951, FREM3, RRM2B, HOXD8, GNGT1, RREB1, GAS2L1, KLF16, STRN4, TSPAN10, TOMM20L, CLIP2, KRTAP4-6, RAPH1, NRIP2, LINC01126, SECTM1, MDM4, EP300, APOA4, DUOXA1, FUT7, APOL2, IQCF2, TLR7,
QSOX2, CIZ1, EIF4G3, SLC22A7, MMP14, NCF1, EPC1, PLAC4, SNX15, LOC441454, RPLP2, DSP, ATP8B3, CXorf65, EDN3, OR6K2, KY, ZNF430, FRG2C, TSPEAR, KCNMB1, HERC2P4, ADCY4, PTCRA, PHGR1,
CYP3A4, FLJ43681, COL1A1, ADCK1, VPS9D1, LYNX1, TNFRSF6B, SCNN1D, MGC16025, KRTAP4-2, TPT1P13, PZP, SHOX, TNS1, COL6A5, SPATA31D1, APCDD1L, ARID3A, DNASE1L2, KMT2C, FAM221B, SNX20, LINC00319, LOC440311, TTC1,
POLM, KRTAP4-11, LINC03122, ZNF727, PRKACA, FRMD8, FABP4, RETNLB, ORM1, PI3, POLN, OSM, MCCD1, HOXD9, SMARCD2, VN1R5, ZNF385A, NKTR, GK2, SPMIP3, CST7, VAMP8, C17orf107, RNASE1, TCP1P3,
NKX2-3, ZNF3, PLEKHN1, EMX2OS, FOXH1, TAFA5, LCE3B, C10orf53, KLK2, CXCL17, LAMC3, CD300LB, TGM5, IRGM, TMEM143, OR13F1, DAZAP1, HNRNPA1P33, FOXR1, PRRC2B, RASAL3, KCNJ5, ANKRD36BP2, SLAMF8, PRSS21,
ADGRF1, UTS2R, MRC1, HCLS1, RIN3, RFX7, PDE6G, AKAP13, CAPN11, ZFAS1, SAP18, BCL6B, CBL, DNAAF9, LOH12CR2, HSFX1, LILRB2, CIMAP1D, SF3B4, ZNF254, JADE3, ASIC3, CGNL1, LHB, RFFL,
PDXDC2P, TWIST1, MCM3AP-AS1, RPL10, GIMAP1, DPEP3, IFNA4, ARMH4, CBLC, DNAJB7, KRT83, RBM34, SUSD3, TRIM74, APOBR, TAS2R50, SEC31B, TCEAL5, HNRNPA3, PPBP, TNR, LRP6, SPEG, HAGLR, PEX26,
MIR100HG, WDR72, KRTAP10-9, HTRA3, PTPN14, DYNAP, IRF8, KMO, MS4A6E, UPK3A, ARHGAP45, SLC6A19, SIK1, FCGR3A, CDC42EP5, ASGR2, IRX1, SNAPC2, CCDC40, MSX1, CACNA1B, SOBP, GRHL3, UTP23, WIZ,
KRTAP1-3, DAB2, ID1, NPSR1, SIX5, ISLR, FCER2, FOXQ1, UBE2O, ADH1C, CCDC186, OR1L4, RTN4RL1, NID2, LRRC52, CAMP, GGN, LCE2D, TAS2R5, GPR150, CYP1B1, PKP1, ZNF154, FAM78A, PROKR1,
LOC390760

Low expression (12):
LRPAP1, SELENOF, SPTSSA, SNX1, RPA2, PGK1, HSPA4L, LHPP, METTL1, N4BP2L1, PSAP, CTSL3P
